Gene list: SHP77
Species: Homo sapiens
Database: Harmonizome dataset CCLE Cell Line Gene CNV Profiles
Set type: cell line
Association: gene-cell line associations by copy number variation of gene across cell lines
Measurement: copy number variation by microarray

High copy number (286):
XAGE3, SSX7, SSX8P, SLC24A3, XAGE5, SPANXN5, RAP1GAP2, REEP1, VCF2, PAGE5, MTRNR2L10, PAGE3, IRF8, EIPR1, ZNF133, TSPYL2, HUWE1, RIBC1, KDM5C, SMC1A, HSD17B10, MIRLET7F2, GPR173, MIR98, PAGE2B,
PAGE2, NCOR2, LINC01060, OR5H2, PRORSD1P, CLHC1, MTIF2, RPS27A, PSME4, GPR75, MIR3682, CHAC2, ERLEC1, UQCRB, IQSEC2, FAM120C, WNK3, CCDC88A, CRYZ, FGD1, GNL3L, TSR2, ITIH6, TRO, ALAS2,
PFKFB1, APEX2, MAGED2, SNORA11, KDM3B, LPP, AGBL4, FAF1, ASB3, GPR75-ASB3, TSPYL6, GULP1, PHF8, MST1L, PEX7, LGALS9C, RPL23AP32, EML6, RTN4, CIMIP6, CFAP418-AS1, LINC01310, USP32P2, TRMT1L, WASF2,
MAPK10, IGSF9B, RMDN2, ASH1L, SLC4A4, TXNRD1, LOC441601, SYK, LHFPL3, ZNF84, AGMO, LCE1E, MIR1288, FER, SPTBN1, MIR5705, EXPH5, ADORA2B, ZNF287, CENPV, UBB, ZSWIM7, TTC19, ZNF624, PEMT,
SLC25A46, HSD17B13, MED9, RASD1, SPARCL1, NUDT9, HSD17B11, NCOR1, PIGL, ZXDB, C4orf36, LOC100506746, KLHL8, SNHG29, LRRC75A, SNORD49B, SNORD49A, TRPV2, SNORD65, MTSS2, VAC14, FLCN, PLD6, COPS3, NT5M,
VAC14-AS1, IL34, P4HA3, MPRIP, ZXDA, TMEM232, TNXB, LOC100289673, MAN2A1, PJA2, BFSP1, CFAP36, PPP4R3B, MIR663B, RAI1, ANKRD30BL, UQCRBP1, TCTN2, MGAT5, FOXR2, RRAGB, PATJ, PTPN13, DSTN, RRBP1,
PNPT1, SLC10A6, GRM1, FAAH2, USP51, TNFRSF13B, PCSK2, BUB1, ACYP2, CDH4, AFF1, UBQLN2, MIR4536-1, MAGEH1, KLF8, SPIN3, RERE, DISC1, SPIN2B, SYT2, SPIN2A, OR4C13, BMPR2, RPL36AL, MGAT2,
DNAAF2, TSNAX-DISC1, OR4C12, VRK2, PEX13, BCL11A, NEFH, OCM2, DEMA1, SANBR, LOC339803, FANCL, PUS10, LINC00907, MIR1226, MIR4432, REL-DT, REL, PAPOLG, NUDT12, LGALS9B, LINC01122, ERG, PPAT, PAICS,
ARL9, SRP72, AHSA2P, AASDH, FOLH1, DHX30, MACIR, OR4A47, SPMAP2L, XKR6, CHIA, ZNF438, USP34, FGF1, DYNLT1, TRIM64C, RAB9BP1, CDRT15L2, TRIM49B, TULP4, NBDY, MACROD2, TRIM51G, LIN52, SMARCC1,
REST, MAP4, CEP135, EXOC1, LOC644145, CRACD, NOA1, SPINK2, POLR2B, IGFBP7, TMEM11, HIGD1A, ZNF662, KRABD1, ACKR2, CYP8B1, NKTR, NATD1, SYTL3, CCDC144CP, USP22, SV2C, ZBTB47, CCDC13, KLHL40,
CCDC13-AS1, HHATL, KRT16P3, MTRNR2L1, DHRS7B, CCDC144NL, FLJ36000, IGFBP7-AS1, LOC388692, SMCR5, TMEM181, FOXO3B, KCNJ18, KCNJ12, FBXW10, TVP23B, LOC440040, MAP2K3, ARHGAP24, SACK1G, SERHL, MIR33B, SREBF1, PRPSAP2, CDC42EP3,
SPECC1, HOPX, TRIM16L, TOM1L2, TBC1D28, AKAP10, SLC5A10, MIEF2, SMCR8, SHMT1, ZNF286B

Low copy number (1092):
RPSA2, DNAAF3, TNNI3, PACRG, PTPRC, TENM3, MGC45800, MIR1305, GASK1B, SLCO3A1, FAM157A, OPA3, POLR3B, LIPI, POTED, USP25, MECOM, MIR125B2, MIRLET7C, ZCWPW2, MIR99AHG, MIR99A, PDPN, MIR3156-3, TSHZ2,
FKBP7, MIR1258, CWC22, PDK1, DLX2, SHLD2P1, GMCL1, CXADR, TMPRSS15, C21orf91, LINC01549, BTG3, LINC03147, C21orf91-OT1, RBM11, ABCC13, HSPA13, SPATA12, PPFIA2, LINC01116, MIR1246, HNRNPA3, HOXD4, HOXD1, HOXD3,
MIR10B, HAGLR, PJVK, TTN-AS1, IFT70A, SCRN3, CIRSR, SP9, RBM45, LINC01305, RAPGEF4-AS1, DCAF17, METTL8, IFT70B, GORASP2, SLC25A12, DYNC1I2, GAD1, CDCA7, MAP3K20-AS1, LINC01124, SP5, MIR3128, NFE2L2, CFAP210,
PHOSPHO2, PPIG, KLHL23, SSB, METTL5, UBR3, AAK1, LOC388813, SAMSN1-AS1, HS3ST2, ANKRD20A11P, PPP1R2, ANXA4, MTX2, EVX2, HOXD8, HOXD9, HOXD-AS2, HOXD12, HOXD13, HOXD10, HOXD11, TPTE, PLEKHA3, PRKRA,
CHRNA1, LINC00297, DLX1, MAP3K20, ATF2, MIR933, ATP5MC3, AGPS, COG7, BAGE4, BAGE2, BAGE3, SH2D4B, SCN7A, CHP2, CERS6-AS1, KLHL41, BBS5, FASTKD1, SPC25, DHRS9, PHOSPHO2-KLHL23, OLA1, B3GALT1, NRIP1,
SAMSN1, KLHL38, EHHADH, CCDC86, PTGDR2, MS4A10, RPL35A, DRC9, LMLN, ANKRD18DP, ARHGEF3, SENP5, EARS2, GGA2, RNF168, UBXN7, SMCO1, NRROS, WDR53, CEP19, PIGX, FBXO45, UBFD1, LNPK, TTN,
WIPF1, CHN1, GPR155, PDE11A, METAP1D, SP3, HAT1, LOC100130691, RBBP6, TTC21B-AS1, LOC100506124, TTC21B, TNRC6A, SLC15A3, TMEM109, TMEM132A, PRPF19, ZP1, MS4A6E, MS4A8, MS4A15, SCNN1G, MS4A7, MS4A5, MS4A13,
G6PC2, ERN2, CHODL, PCYT1A, TM4SF19, DYNLT2B, TM4SF19-DYNLT2B, SLC7A1, USP31, SLC51A, PLK1, TNK2, DCTN5, PALB2, BDH1, FYTTD1, MIR4797, DLG1-AS1, SLC5A11, ARHGAP17, NDUFAB1, CLEC19A, OPA1, OPA1-AS1, ITGA6,
IGSF6, LINC00301, MS4A14, MS4A12, SCNN1B, OR4C46, OR4A5, OR5AK2, OR5AK4P, TMC7, ITPRIPL2, COQ7, CCP110, GDE1, VPS35L, TMC5, ZDHHC19, TFRC, CACNG3, MIR922, CYBRD1, LRCH3, DLG1, PAK2, SYT17,
DPPA2P3, LOC647323, HES1, GP5, ATP13A3-DT, LINC00887, FAM43A, LSG1, ATP13A3, ATP13A5, MGC2889, PLAAT1, GALNT3, OOSP2, MS4A3, MS4A6A, METTL9, MIR4774, NOSTRIN, OR5AS1, OR5F1, OR7E5P, OR10AG1, OR5L2, OR5D18,
TRIM51, OR5D16, GRID2, STK11, OR8H2, OR8I2, OR8J3, OR8K5, OR8H3, OR5M1, OR5AP2, OR5AR1, OR9G1, OR9G9, OR9G4, LOC220729, OR5J2, MELTF-AS1, MELTF, RMND5A, RNF103-CHMP3, SMG1, CNBD1, LINC00885, GPRIN2,
SYT15, RUBCN, LRBA, CPN2, LRRC15, TLK1, MRPL16, CCDC50, MS4A2, MS4A4A, OR5D13, OR5D14, OR5L1, OR5I1, OR5W2, LRRC55, APLNR, PRG2, PRG3, OR5M10, OR5M11, OR5T2, OR5T3, PYDC2, KNOP1,
OSTN, PSMD14, OR4D9, MIR3162, OR4D11, OSBP, LOC100507391, RAPGEF4, CBLIF, OR10V1, SNORA70F, TCN1, OR5AN1, OR5A2, OR5A1, FAM111A, MPEG1, DTX4, SLC43A1, TIMM10, GPRC5B, SSRP1, CNOT12, P2RX3, SLC43A3,
OR8U3, OR8J1, OR8U1, OR8H1, OR8K3, OR5M8, OR5M9, OR5M3, OR5T1, OR8K1, FAM111B, OR4A15, OR4A16, TRIM51HP, OR4D10, PATL1, NPY4R, UTS2B, OR4C16, GPD2, NR4A2, ERMN, ACVR1, OR10V2P, SCN2A,
SCN3A, GRB14, SLC38A11, GLYATL1, SMTNL1, RTN4RL2, SELENOH, BTBD18, TMX2, CLP1, MIR130A, SERPING1, YPEL4, MED19, ZDHHC5, STK39, UBE2L6, ACAP2, SLC4A10, MIR4785, TBR1, WDSUB1, CCDC141, OR4C15, ACVR1C,
CYTIP, UPP2, STX3, SCN1A, COBLL1, CTNND1, GLYATL2, GLYAT, ANKRD30BP2, SLC5A12, MS4A1, MB21D2, BBOX1, LIN7C, CCDC34, BDNF-AS, FIBIN, TMEM44-AS1, TMTC2, CD302, GALNT5, MIR484, FIGN, OR4D6, TMX2-CTNND1,
XIRP2, DYDC2, DYDC1, BDNF, TMEM44, SCN9A, RPL23AP82, FSHB, ARL14EP, MARCHF7, CCDC148-AS1, ALG1, EEF2KMT, MARF1, LRP2, OR6Q1, OR9I1, OR9Q2, OR10W1, OR10Q1, IQCK, ZFP91, CNTF, ZFP91-CNTF, PRXL2A,
MUC15, XXYLT1, NLRP2, TMEM26, MIR610, RTKN2, ARL6IP6, OSBPL6, LOC100144595, BAGE, EGR2, ATP13A4, ADO, KCNA4, ITGB6, APOD, PKP4, SYT14, OR1S1, OR1S2, LOC283194, ABCB11, KIR3DL2, RNU6-16P, OR8U8,
OR5B2, OR5B12, OR5B21, LPXN, CEP20, RPRM, OR5B17, OR5B3, TSPAN14, KIF18A, LGR4, STAM2, RIF1, MIR4773-2, MIR4773-1, NMI, TNFAIP6, ARL5A, RBM43, CABCOCO1, SNX29P1, NRBF2, DCDC1, RBMS1, TANK,
MAP3K13, PMM2, USP7, CDK1, OR9Q1, MRLN, MAP3K19, ACMSD, CCNT2, CCNT2-AS1, LINC01553, LY75, LY75-CD302, RAB3GAP1, MMADHC, MPPED2, FANCF, CCDC179, GAS2, UCHL1, PLA2R1, PRKCB, NSUN7, MCC, CCDC148,
DCAF4L1, SLC30A9, ABCE1, OTOA, PDS5A, LOC401127, FAM90A1, PHOX2B, SHISA3, LIAS, UGDH, CACNA1C-IT3, CACNA1C-AS4, LOC100507600, MAT1A, DCP1B, LINC00940, RHOBTB1, CHRNA9, MIR4802, PRPF40A, RND3, DLG5-AS1, SVIP, FAM86FP,
COMTD1, VDAC2, SAMD8, BAZ2B, KIF5C, RPS24, POLR3A, HERC4, SIRT1, DNAJC12, DAPL1, CSRNP3, LOC100507424, RHNO1, PBLD, NRIP2, LOC283440, TULP3, HNRNPH3, CACNA1C-AS1, ITFG2, FKBP4, ATOH7, SUPV3L1, SRGN,
VPS26A, ZNF705A, TMEM33, CXCR4, DARS1, FAM66C, BEND4, REEP3, WDR19, RPL9, RFC1, OTUD4, YY1P2, LCT, MCM6, CALCB, COPB1, CALCA, MIR128-1, PTH, LOC344967, METTL15, BMERB1, ANXA2P3, PLAC9,
TMEM254, SLC17A6, ANO5, DUSP13B, NEUROG3, FAM241B, MYOZ1, MRPS16, DNAJC9, PLA2G12B, OIT3, TACR2, GUF1, SNORD98, CCAR1, YIPF7, FOXM1, EPC2, P4HA1, ECD, NUDT13, FAM149B1, LINC00856, FMNL2, SPSB2,
ATN1, C12orf57, IFFO1, GAPDH, MRPL51, SCARNA10, NCAPD2, VAMP1, CD27, TAPBPL, CD27-AS1, PTPN6, MIR200C, MIR141, RPL13P5, DSTNP2, PHB2, SCARNA12, EMG1, ENO2, TRIM48, DDX21, MBL1P, KIFBP, DNA2,
SLC25A16, KLF3-AS1, HK1, ANAPC10, LYPD6, PTTG2, KLHL5, CYP2R1, PDE3B, KLB, MIR4676, NXPH2, UBXN4, RASSF10, MIR3649, SMIM14, LRTM2, FBXL14, UGDH-AS1, RHOH, LDHA, SAAL1, MRGPRX3, SAA3P, LOC494141,
SAA2-SAA4, SAA4, SAA2, SAA1, SWAP70, LOC440028, PLAU, C10orf55, TYSND1, SAR1A, MACROH2A2, DNAJC9-AS1, AIFM2, DUSP29, ZNF503-AS1, SYNPO2L, MSS51, USP54, ARID5B, GNPDA2, PABPC1P2, TET1, LINC00673, ING4, ACRBP,
PPIF, TPI1, NANOG, NANOGNB, NOP2, LPAR5, CHD4, SCARNA11, PLEKHG6, TNFRSF1A, SCNN1A, C1RL-AS1, C1RL, RBP5, C1R, CD163, CLSTN3, LPCAT3, C1S, DPPA3, APOBEC1, GDF3, LRRC23, DDX50, TLR6,
MIR574, FAM114A1, FOXJ2, C3AR1, CLEC4A, POU5F1P3, NECAP1, KLF3, TLR10, LAG3, PTMS, PIANP, MIR4801, MLF2, BTBD10, PGM2, A1CF, MYPN, DNAJB12, DDIT4, ASAH2B, SLC16A9, LINC00958, RRAS2, PSMA1,
ANO3, RELL1, LINC00942, ADIPOR2, LINC01061, AGAP5, PARGP1, ZRANB3, C11orf58, PIK3C2A, KYNU, CACNB4, MTRNR2L8, MIR4485, ADM, ZSWIM8-AS1, NDST2, PEX5, ACSM4, MRGPRX4, KCNC1, MYOD1, TPH1, SBF2-AS1, TSG101,
LDHAL6A, SPTY2D1, TMEM86A, UEVLD, MISFA, IGSF22, NCOA4, JMJD1C-AS1, KCNJ3, DLG5, NPFFR1, CD4, ZNF503-AS2, ZNF503, CFAP70, APBB2, NPNT, CLEC4C, SNTG1, ZNF384, GNB3, GPR162, P3H3, SNHG8, NDST3,
SNORA24, TLR1, RUFY2, TRAM1L1, AIMP1, ZEB2-AS1, MCU, ANAPC16, SPOPL, PARVA, RAD52, PRMT3, HTATIP2, CCDC6, SMARCA5, BMAL1, GUSBP5, MICU1, USH1C, NFXL1, NIPAL1, NUCB2, NCR3LG1, OR7E14P, CLEC6A,
ZBED5-AS1, SNORD97, EIF4G2, ZBED5, RNF141, MSMB, LYVE1, AGAP7P, CD163L1, WEE1, CAMK2G, DNAJB14, H2AZ1, LOC256880, DAPP1, DDIT4L, LAMTOR3, SGPL1, PCBD1, C11orf16, SCUBE2, KRT8P41, CDCA3, NRIP3, MIR5691,
TMEM9B, USP5, LDHC, GTF2H1, NOAZFP, IL15, MIR1296, PPA1, UNC5B-AS1, ANXA7, PPP3CB, PRF1, NODAL, EIF4EBP2, CD9, SFTPD, SLC29A3, OCIAD2, LTBR, KRTAP5-AS1, KRTAP5-4, KRTAP5-1, KRTAP5-2, DUSP8, METTL14,
CARHSP1, CEP170P1, MYO3B, GIMD1, ZEB2, COPS7A, DBX1, ADH7, MTTP, TRMT10A, C4orf17, MIR4299, PCDH18, MIR3684, N4BP2, EIF4E, COMMD8, METAP1, TH, INS, TRPM5, TSPAN32, CD81, ASCL2, TSSC4,
C11orf21, MIR4686, C4orf46, ETFDH, PPID, DKK3, HNMT, ASCL3, KCNQ1DN, HKDC1, POFUT4, CHCHD1, ZSWIM8, CNGA1, ARLN, FABP2, MYOZ2, LOC645513, HPS5, KCNA5, CSNK2A3, RXFP1, RPS13, CLEC4E, CLEC4D,
AICDA, MFAP5, AKIP1, SNORA3A, RPL27A, SNORA3B, TRIM66, ZNF143, LOC644656, LINC00857, SFTPA2, AP3M1, ELMOD2, UCP1, CLGN, INTS12, VSIR, TSPAN15, PALD1, CYB5R2, OR10A6, NLRP10, ACVR2A, RBMXL2, ZNF214,
EIF3F, OR10A2, OR10A4, OR2D2, OR2D3, KRTAP5-5, CTSD, IFITM10, KCNA1, TIGAR, KRTAP5-3, PRSS12, UBE2K, RIC3, CTR9, PRMT8, TMEM144, PARP11, ZNF365, ATP8A1, MIR4486, MIR4694, LOC100126784, MIR346, USP38,
ADH1B, ADH1A, PCNAP1, ADH5, ADH4, IGF2, INS-IGF2, MIR483, IGF2-AS, CORIN, MRGPRX2, CHST3, PSAP, ASCC1, SLC10A4, SPOCK2, NAV2-AS5, OR52E6, OR52N2, LINC00858, GHITM, GPR15LG, LRIT2, LRIT1, CDHR1,
KDM5A, SEC24C, GLUD1P3, BMS1P4, TRIM5, TRIM34, TRIM6, TRIM6-TRIM34, ARAP2, SOX6, IRAG1-AS1, LINC00987, PZP2P, PZP, TMEM254-AS1, IPO7, SNORA23, SLC2A3, SERGEF, LINC00937, TBC1D9, SCOC-AS1, SCOC, KAT6B, ORC4,
GOLT1B, NLRP14, OVCH2, OR10A3, OR5P3, CCKBR, SMPD1, APBB1, CAVIN3, CNGA4, PARG, KRTAP5-6, FAM99B, MIR4298, FGF23, FERRY3, RAD51AP1, KCNA6, GALNT8, NDUFA9, DYRK4, FGF6, GYPE, TNNT3, ZCCHC24,
FNIP2, MAD2L1, TEX41, CXXC4, ZMIZ1-AS1, RIMKLB, TBATA, WAPL, SLC67A1-AS, SLC67A1, CDKN1C, PHLDA2, NAP1L4, CARS1, SNORA54, OR6A2, OR2AG1, ADH6, KCNQ1OT1, ATP10D, USP47, MUC4, ZDHHC13, PHC1, M6PR,
A2M-AS1, SPON1, FAR1, OR56A3, OR56A5, USP53, LINC00616, OR52E4, LOC642361, SLC7A11-AS1, OR10A5, CCDC77, LSP1, SYT8, TNNI2, OR56B1, OR52D1, UBQLN3, UBQLNL, OR52H1, OR52N4, SLC6A13, OR52B6, DENND5A, OR51B6,
OR51B2, OR51M1, OR51B4, OR51I1, VCL, GVINP1, MRPL17, STK33, ABCC1, FAM133CP, GABRA4, SPX, RECQL, LDHB, GABRG1, TUB, CCSER2
